positive regulation of cell-matrix adhesion
Canis lupus familiaris, Gene Ontology annotations

Any process that activates or increases the rate or extent of cell adhesion to an extracellular matrix.

Identifier: GO:0001954
Synonyms: up regulation of cell-matrix adhesion; up-regulation of cell-matrix adhesion; upregulation of cell-matrix adhesion
Parent terms: is a regulation of cell-matrix adhesion; is a positive regulation of cell-substrate adhesion
Regulates: positively regulates cell-matrix adhesion
Child terms with annotated genes: positive regulation of focal adhesion assembly (8); positive regulation of endothelial cell-matrix adhesion (1); positive regulation of smooth muscle cell-matrix adhesion (1)
Aspect: biological process
Evidence codes: IBA biological aspect of ancestor; IEA electronic annotation

Genes annotated directly (1):
- CCL28 (C-C motif chemokine ligand 28): involved in, IBA; IEA

Genes annotated directly: involved in, IEA (11):
- CCL21 (C-C motif chemokine ligand 21)
- CD36 (CD36 molecule)
- CDH13 (cadherin 13)
- CDK6 (cyclin dependent kinase 6)
- EPHA1 (EPH receptor A1)
- FERMT1 (FERM domain containing kindlin 1)
- GSK3B (glycogen synthase kinase 3 beta)
- PLEKHA2 (pleckstrin homology domain containing A2)
- PTK2B (protein tyrosine kinase 2 beta)
- PTPRJ (protein tyrosine phosphatase receptor type J)
- SKAP1 (src kinase associated phosphoprotein 1)

Further genes annotated to more specific terms (9):
- ABL1 (ABL proto-oncogene 1, non-receptor tyrosine kinase)
- COL16A1 (collagen type XVI alpha 1 chain)
- EFEMP2 (EGF containing fibulin extracellular matrix protein 2)
- FERMT2 (FERM domain containing kindlin 2)
- MYOC (myocilin)
- PLPP3 (phospholipid phosphatase 3)
- THY1 (Thy-1 cell surface antigen)
- TSC1 (TSC complex subunit 1)
- VEGFA (vascular endothelial growth factor A)
